# prefrontal cortex

Organism: Mus musculus
Source: Alliance of Genome Resources curated wild-type expression
Aspect: anatomical structure

Genes expressed here (20):
- Prrt2 (proline-rich transmembrane protein 2): (TS28, western) PMID:27052163
- Lrrk2 (leucine-rich repeat kinase 2): (TS28, RNA in situ) PMID:23675505
- Crhr1 (corticotropin releasing hormone receptor 1): (TS28, RNA in situ) PMID:29786085
- Bmal1 (basic helix-loop-helix ARNT like 1): (TS28, western) PMID:41501308
- Srr (serine racemase): (TS28, RT-PCR) PMID:40913379
- Fras1 (Fraser extracellular matrix complex subunit 1): (TS28, RNA in situ) PMID:32333816
- Per1 (period circadian clock 1): (TS28, western) PMID:41501308
- Pvalb (parvalbumin): (TS28, immunohistochemistry) PMID:24101523
- Tspyl2 (TSPY-like 2): (TS28, western) PMID:21576927
- Clock (clock circadian regulator): (TS28, western) PMID:41501308
- Itln1 (intelectin 1 (galactofuranose binding)): (TS28, immunohistochemistry) PMID:15222482
- Ddo (D-aspartate oxidase): (TS28, RT-PCR) PMID:40913379
- Bdnf (brain derived neurotrophic factor): (TS28, RT-PCR) PMID:29203794
- Sin3a (SIN3 transcription regulator family member A): (TS28, RT-PCR) PMID:27399968
- Sez6 (seizure related gene 6): (TS28, RT-PCR) PMID:36368155
- Acly (ATP citrate lyase): (TS28, RT-PCR) PMID:29203794
- Grin2b (glutamate receptor, ionotropic, NMDA2B (epsilon 2)): (TS28, western) PMID:21576927
- Aspa (aspartoacylase): (TS28, RT-PCR) PMID:29203794
- Mbp (myelin basic protein): (TS28, immunohistochemistry) PMID:29203794; (TS28, western) PMID:29203794
- Slc29a4 (solute carrier family 29 (nucleoside transporters), member 4): (TS28, RNA in situ) PMID:17408864

Identifier: EMAPA:36732
Parent terms: part of frontal cortex
